Gene set: pectoral fin morphogenesis (GO:0035138)
Species: Danio rerio
Database: FishEnrichr library GO Biological Process 2018
Set type: genes annotated to a Gene Ontology biological process

Genes (31):
- pi4kaa (phosphatidylinositol 4-kinase, catalytic, alpha a)
- sp8b (sp8 transcription factor b)
- prdm1a (PR domain containing 1a, with ZNF domain)
- tbx5a (T-box transcription factor 5a)
- fgf10a (fibroblast growth factor 10a)
- irx1a (iroquois homeobox 1a)
- apc (APC regulator of WNT signaling pathway)
- wnt2ba (wingless-type MMTV integration site family, member 2Ba)
- sox9b (SRY-box transcription factor 9b)
- cdh2 (cadherin 2, type 1, N-cadherin (neuronal))
- rdh1 (retinol dehydrogenase 1)
- fgf16 (fibroblast growth factor 16)
- hand2 (heart and neural crest derivatives expressed 2)
- extl3 (exostosin like glycosyltransferase 3)
- nipbla (NIPBL cohesin loading factor a)
- sall1a (spalt-like transcription factor 1a)
- foxl1 (forkhead box L1)
- sox9a (SRY-box transcription factor 9a)
- hoxc8a (homeobox C8a)
- med12 (mediator complex subunit 12)
- sall4 (spalt-like transcription factor 4)
- crbn (cereblon)
- lama5 (laminin subunit alpha 5)
- sp9 (sp9 transcription factor)
- nipblb (NIPBL cohesin loading factor b)
- ext2 (exostosin glycosyltransferase 2)
- fibinb (fin bud initiation factor b)
- sec23a (Sec23 homolog A, coat complex II component)
- cul4a (cullin 4A)
- fgf24 (fibroblast growth factor 24)
- dhrs9 (dehydrogenase/reductase 9)
